# 2-alkenal reductase [NAD(P)H] activity

Organism: Mus musculus
Source: Gene Ontology annotations
Aspect: molecular function
Evidence codes: IEA electronic annotation

Catalysis of the reaction: n-alkanal + NAD(P)+ = alk-2-enal + NAD(P)H + H+.

Genes annotated directly (1):
- Ptgr1 (prostaglandin reductase 1): enables, IEA

Identifier: GO:0032440
Synonyms: 2-alkenal reductase [NAD(P)+] activity
Parent terms: is a oxidoreductase activity, acting on the CH-CH group of donors, NAD or NADP as acceptor
Child terms with annotated genes: 2-alkenal reductase (NADPH) activity (1)
